Organism: Homo sapiens
Source: DisGeNET, all sources
Class: Disease or Syndrome

Score below 0.1, mostly text-mined (20):
CCN2, EGFR, TGFB2, ACTB, EGF, ELANE, FN1, MTOR, SFN, HSP90AA1, TNC, NAA10, MAPK3, MMRN1, DSCC1, MALAT1, MIR181A2, MIR204, MIR26B, MIR34A

Disease: Posterior capsule opacification
UMLS: C1444680
